Organism: Saccharomyces cerevisiae S288C
Source: Gene Ontology annotations
Aspect: molecular function
Evidence codes: IBA biological aspect of ancestor; IDA direct assay; IEA electronic annotation; IGI genetic interaction; IMP mutant phenotype; IPI physical interaction; NAS non-traceable author statement

Genes annotated directly (26):
- CCM1 (Ccm1p): enables, IDA PMID:20124025
- CIC1 (Cic1p): enables, IDA PMID:21811236; IDA (part of rRNA processing) PMID:27643814
- EMG1: enables, IDA PMID:21087996; IBA
- LOC1 (Loc1p): enables, IPI with ChEBI:18111 PMID:39558160
- MRPL16 (mitochondrial 54S ribosomal protein uL16m MRPL16): enables, IEA; IBA
- NAM9 (mitochondrial 37S ribosomal protein uS4m NAM9): enables, IEA; IBA
- NOP12 (rRNA-processing protein NOP12): enables, IDA PMID:21811236
- NOP15 (rRNA-binding ribosome biosynthesis protein NOP15): enables, IDA PMID:21811236; IDA (part of rRNA processing) PMID:27643814
- NOP53 (Nop53p): enables, IDA PMID:16128814
- NOP6 (Nop6p): enables, IDA PMID:21282979; IBA
- NOP7 (mRNA-binding ribosome synthesis protein NOP7): enables, IMP (part of maturation of SSU-rRNA from tricistronic rRNA transcript (SSU-rRNA, 5.8S rRNA, LSU-rRNA)) PMID:12837249; IDA PMID:27643814
- RAT1 (ssRNA exonuclease RAT1): enables, IDA PMID:21811236
- RPF2 (rRNA-binding ribosome biosynthesis protein RPF2): enables, IDA PMID:11864606; IEA; IBA
- RPS5 (40S ribosomal protein uS7 RPS5): enables, IBA
- RPS9A (40S ribosomal protein uS4 RPS9A): enables, IDA PMID:16540469; IMP PMID:16540469; IEA; IBA
- RPS9B (40S ribosomal protein uS4 RPS9B): enables, IEA; IBA
- RRP17 (rRNA-processing protein RRP17): enables, IBA
- RRP7 (Rrp7p): enables, IDA PMID:24130456
- RSM7 (mitochondrial 37S ribosomal protein uS7m RSM7): enables, IBA
- SNR128 (ncRNA): enables, IGI with RDN18-1 PMID:7557394; IGI with RDN18-2 PMID:7557394; IMP PMID:7557394
- SNR17A (ncRNA): enables, IGI with ETS1-2 PMID:7556076; IGI with ETS1-1 PMID:7556076; IMP PMID:7556076
- SNR17B (ncRNA): enables, IGI with ETS1-2 PMID:7556076; IGI with ETS1-1 PMID:7556076; IMP PMID:7556076
- SPT5 (transcription elongation factor SPT5): enables, IDA PMID:21467036
- SSF1 (rRNA-binding ribosome biosynthesis protein): enables, IDA PMID:11864606; IEA; IBA
- SSF2 (rRNA-binding ribosome biosynthesis protein): enables, IDA PMID:11864606; IEA; IBA
- UTP25 (rRNA-binding ribosome biosynthesis protein UTP25): enables, IDA PMID:20528918; IBA

Genes annotated directly: enables, IEA (9):
- IMP3 (snoRNA-binding rRNA-processing protein IMP3)
- RPL9B (60S ribosomal protein uL6 RPL9B)
- MRP17 (mitochondrial 37S ribosomal protein bS6m MRP17)
- RPL9A (60S ribosomal protein uL6 RPL9A)
- RPL25 (60S ribosomal protein uL23 RPL25)
- MRPL6 (mitochondrial 54S ribosomal protein uL6m MRPL6)
- RPF1 (rRNA-binding ribosome biosynthesis protein RPF1)
- IMP4 (snoRNA-binding rRNA-processing protein IMP4)
- BRX1 (ribosome biogenesis protein BRX1)

Complexes and other annotated entities (3):
- DNA-directed RNA Polymerase I complex: enables, IDA PMID:11251085
- LAS1 RNA processome complex: enables, NAS PMID:26638174
- PeBoW complex: enables, IPI PMID:18448671

Further genes annotated to more specific terms (105):
SNR63, SNR56, SNR41, SNR24, SNR74, MRD1, NAB2, MRPL38, SNR3, SNR86, RSM18, SNR49, SNR73, SNR70, SNR189, SNR34, POP4, RPS14B, SNR58, SNR78, RPS2, ERB1, SNR47, POL5, SNR77,
SNR42, SNR48, PUF6, NOB1, SNR33, SNR55, SNR37, SNR67, SNR44, RPS13, SNR9, SNR5, RPP0, SNR39B, UTP23, SNM1, SNR81, SNR10, RMP1, SNR4, SDO1, SNR69, SNR68, SNR72, SNR65,
POP6, SNR43, SNR84, MRH4, SNR66, SNR50, SNR32, RPL23B, SNR30, SNR82, SNR40, SNR57, NEW1, SNR60, RPL12B, SNR46, SNR75, SNR76, RPL23A, RLP7, SNR62, HEL2, RPL5, PNO1, RPL12A,
MRPL19, NOG2, SNR11, SNR53, MRT4, SNR71, SNR51, NOP4, SNR31, SNR52, SNR80, SNR191, FUN12, SNR54, NMD3, SNR87, RRP5, SNR8, SNR45, SNR64, SNR61, SNR79, SNR59, SNR83, RRP6,
SNR13, SNR35, SNR161, SNR85, SNR36

GO term: rRNA binding
Binding to a ribosomal RNA.
Identifier: GO:0019843
Parent terms: is a RNA binding
Child terms with annotated genes: 5S rRNA binding (5); rRNA modification guide activity (66); rRNA primary transcript binding (16); large ribosomal subunit rRNA binding (17); small ribosomal subunit rRNA binding (13); 5.8S rRNA binding (1)
